Interferon-gamma signaling pathway
Homo sapiens, PANTHER Pathway, Enrichment Map gene sets

Identifier: P00035

Genes (6):
STAT1, IFNGR2, JAK1, JAK2, IFNG, IFNGR1
